Organism: Saccharomyces cerevisiae S288C
Source: Saccharomyces Genome Database phenotype annotations

Genes whose perturbation gives this phenotype (50):
- ADE12 (adenylosuccinate synthase): null, systematic mutation set PMID:17176259
- ADE2 (phosphoribosylaminoimidazole carboxylase ADE2): null, systematic mutation set PMID:17176259
- AIM7 (Aim7p): null, systematic mutation set PMID:17176259
- ATP1 (F1F0 ATP synthase subunit alpha): null, systematic mutation set PMID:17176259
- BOL2 (Bol2p): null, systematic mutation set PMID:17176259
- CCE1 (cruciform cutting endonuclease): null, systematic mutation set PMID:17176259
- CSE2 (Cse2p): null, systematic mutation set PMID:17176259
- CYC8 (transcription regulator CYC8): null, systematic mutation set PMID:17176259
- DET1 (acid phosphatase DET1): null, systematic mutation set PMID:17176259
- DOT6 (Dot6p): null, systematic mutation set PMID:17176259
- EAF7 (Eaf7p): null, systematic mutation set PMID:17176259
- EGD1 (Egd1p): null, systematic mutation set PMID:17176259
- ERV46 (retrograde cargo receptor ERV46): null, systematic mutation set PMID:17176259
- FUN12 (translation initiation factor eIF5B): null, systematic mutation set PMID:17176259
- FZO1 (mitofusin): null, systematic mutation set PMID:17176259
- GLO3 (ADP-ribosylation factor GTPase-activating protein): null, systematic mutation set PMID:17176259
- GSH1 (glutamate--cysteine ligase): null, systematic mutation set PMID:17176259
- HIP1 (histidine permease): null, classical genetics PMID:9790586
- LCL1 (Lcl1p): null, systematic mutation set PMID:17176259
- LDB16 (Ldb16p): null, systematic mutation set PMID:17176259
- MDM32 (Mdm32p): null, systematic mutation set PMID:17176259
- MDM38 (ribosome-binding protein MDM38): null, systematic mutation set PMID:17176259
- MED1 (Med1p): null, systematic mutation set PMID:17176259
- MET14 (adenylyl-sulfate kinase): null, systematic mutation set PMID:17176259
- MNL2 (putative mannosidase MNL2): null, systematic mutation set PMID:17176259
- MNN10 (alpha-1,6-mannosyltransferase): null, systematic mutation set PMID:17176259
- MRPS28 (mitochondrial 37S ribosomal protein uS15m MRPS28): null, systematic mutation set PMID:17176259
- MSR1 (arginine--tRNA ligase MSR1): null, systematic mutation set PMID:17176259
- MTF2 (Mtf2p): null, systematic mutation set PMID:17176259
- PAM17 (Pam17p): null, systematic mutation set PMID:17176259
- PCL9 (Pcl9p): null, systematic mutation set PMID:17176259
- PEP5 (tethering complex subunit PEP5): null, systematic mutation set PMID:17176259
- QRI7 (putative N(6)-L-threonylcarbamoyladenine synthase): null, systematic mutation set PMID:17176259
- RAD24 (Rad24p): null, systematic mutation set PMID:17176259
- RPS22A (40S ribosomal protein uS8 RPS22A): null, systematic mutation set PMID:17176259
- RSC2 (Rsc2p): null, systematic mutation set PMID:17176259
- SEC66 (Sec63 complex subunit SEC66): null, systematic mutation set PMID:17176259
- SFL1 (Sfl1p): null, systematic mutation set PMID:17176259
- SLC1 (1-acylglycerol-3-phosphate O-acyltransferase SLC1): null, systematic mutation set PMID:17176259
- SLG1 (Slg1p): null, systematic mutation set PMID:17176259
- SSN8 (cyclin-dependent protein serine/threonine kinase regulator SSN8): null, systematic mutation set PMID:17176259
- TIR2 (putative GPI-anchored mannoprotein): null, systematic mutation set PMID:17176259
- TRI1 (Tri1p): null, systematic mutation set PMID:17176259
- UBC5 (E2 ubiquitin-conjugating protein UBC5): null, systematic mutation set PMID:17176259
- VMA3 (H(+)-transporting V0 sector ATPase subunit c): null, systematic mutation set PMID:17176259
- VMS1 (Vms1p): null, systematic mutation set PMID:17176259
- YBL100C: null, systematic mutation set PMID:17176259
- YOR012W (uncharacterized protein): null, systematic mutation set PMID:17176259
- YOR139C: null, systematic mutation set PMID:17176259
- YPK9 (putative acid anhydride hydrolase): null, classical genetics, strain background is his3 mutant, and expression of HIS3 partially suppresses nickel sensitivity PMID:19345671

Phenotype: resistance to chemicals: decreased (nickel(2+))
Parent terms: is a resistance to chemicals: decreased
